Transcription factor: GTF2B (general transcription factor IIB)
Species: Homo sapiens
Database: ChEA3 tissue library, lymphatic
Content: genes co-expressed with the factor in samples of this tissue

Co-expressed genes (300):
SELENOK, RP4-756H11.5, NXT1, BCAS2, CCDC28A, BTG3, DYNLT3, MED30, CREM, DUSP12, SELENOF, CCNDBP1, SRSF3, CGRRF1, NGDN, CDADC1, RCHY1, GOLGA7, CNBP, FGFR1OP2, GMCL1, ACTR6, COQ10B, CLEC2B, SRSF7,
KBTBD3, PPP2R3C, CCNH, ZNHIT3, PLAAT4, IKZF5, SKAP1, C9orf78, TM2D3, MAP3K8, SMNDC1, FAS, DOK2, KANSL2, GPR171, TRAT1, RANGRF, PRMT9, GABARAPL2, EID3, SMIM11B, CYCS, ATF1, ATG5, COPS3,
STXBP3, STAT4, AMZ2P1, CYTIP, ISCA1, SDF2, RPL32P29, C3orf18, DUSP10, RSL24D1, OXNAD1, ACP1, PRKCQ, SLC25A26, RPA2, H3-3B, VMA22, RP11-408P14.1, SRGN, IFRD1, POLR1D, SBDSP1, RAB8B, CLDND1, ARL6IP5,
DCTN3, POLR2G, RPL24P2, EEF1AKMT2, PPP1R11, DYNLT1, ABHD13, ATP23, POLR2K, DNAJA1, KYAT3, UXT, CD58, PDE6D, MOAP1, PSMG2, IST1, MOB4, HINT1, RBM7, GDAP1, TTC32, RP11-572P18.1, TGDS, TOMM20P2,
YPEL5, PSMA5, GMFG, RIPK2, MED21, SLC2A3, NRBF2, GATA3, ACTR10, ID2, PYHIN1, COMMD8, STX8, NELFE, NPRL2, RNF113A, NAP1L5, SNAPIN, DAD1, SSR2, DAZAP2, BTG2, GSKIP, ARHGEF3, PSMB1,
HACL1, IL2RG, TMEM14B, LCMT1, UFM1, PEX2, BUD13, MRPL1, BEX5, RAB39B, EIF3K, COX14, HMGN4, MED10, CDKN2D, EMC4, DNTTIP2, ADGRE5, WDR54, RPS12, MPZL3, MIS12, TINF2, RPF1, C14orf119,
PSMA3, UBAC2, RPS27, TSG101, CD40LG, FYTTD1, ANAPC10, HSPE1-MOB4, CRIP1, C18ORF21, SUPT3H, CWC22, CNOT8, GPR183, SLC71A1, METTL23, LPAR6, SNRNP27, THAP2, SELENOT, RP4-742C19.12, KLRB1, PNPLA8, RAP1B, ATAD1,
TSTD1, IFT52, RP11-62H7.2, MMGT1, CRY1, PDE4D, LEPROTL1, S100A4, POLR3GL, PSMA1, MFF, CHCHD2, SNRPA1, MRPL18, NDUFB8, SKP1, ANKRA2, ZDHHC6, PPP1R15B, PSMA6, GBP2, MAGEH1, NUP54, CD96, ADPRM,
SACM1L, SURF2, KANSL3, ARHGEF6, GALM, SRI, EVI2A, NCR3, MRFAP1L1, PIGH, C5orf58, RNF138, BIN2, RBPJ, CTD-2073O6.1, SNU13, UBE2D3, METTL18, RAB9A, TIFA, JMJD6, ZNF394, LAMTOR3, LIN37, RP11-734J24.1,
PCIF1, RP11-114H7.1, FXYD5, NCOA7, LPXN, ANKRD37, RP11-234B24.6, UGP2, TMEM216, PYURF, HENMT1, PTGER2, TES, DDX47, HAX1, ZBTB2, RUNX2, LIN7B, CASS4, MYCBP, VCPKMT, UFD1, MYL12A, IDNK, FRG1,
OSER1, RP11-254B13.4, SNRPEP2, COMMD7, TAF7, MAP1LC3B, TMEM35B, ZFP36, POC5, SPTY2D1, SLC4A10, FKBPL, POLE3, TSNAX, ATF4, SFR1, TXK, RPL12P29, KLHL28, TRMO, PSMD10, HIKESHI, ARL14EP, SHLD3, ZSCAN21,
TUBE1, HCST, CUTA, PCMT1, EXOSC1, DRC2, MB21D2, SELPLG, TMEM126B, DHPS, TRGV10, CNST, TRAPPC6A, JMY, SIVA1, BCAS2P2, TAF9B, ABT1, RP11-196I18.3, RPP21, SPIN2B, NACA3P, PSMC5, FAM169A, SAMSN1
